Set: ZFX (part 2 of 2)
Species: Homo sapiens
Database: Harmonizome dataset ChEA Transcription Factor Targets
Description: zinc finger protein, X-linked. This gene on the X chromosome is structurally similar to a related gene on the Y chromosome. It encodes a member of the krueppel C2H2-type zinc-finger protein family. The full-length protein contains an acidic transcriptional activation domain (AD), a nuclear localization sequence (NLS) and a DNA binding domain (DBD) consisting of 13 C2H2-type zinc fingers. Studies in mouse embryonic and adult hematopoietic stem cells showed that this gene was required as a transcriptional regulator for self-renewal of both stem cell types, but it was dispensable for growth and differentiation of their progeny. Multiple alternatively spliced transcript variants encoding different isoforms have been identified, but the full-length nature of some variants has not been determined. [provided by RefSeq, May 2010] (NCBI Entrez Gene Database, 7543)
Link: http://www.ncbi.nlm.nih.gov/gene/7543
Set type: transcription factor
Association: target gene-transcription factor associations from low-throughput or high-throughput transcription factor functional studies
Measurement: association by data aggregation

Genes, continued:
NAE1, NAIF1, NALCN, NAMPT, NANOS1, NAP1L1, NAP1L4, NAPA, NAPB, NATD1, NAXE, NCAPD3, NCAPH2, NCK1, NCK2, NCKAP1, NCKIPSD, NCOA5, NCOR2, NCS1, NCSTN, NDC1, NDEL1, NDFIP1, NDOR1,
NDUFA10, NDUFA12, NDUFA6, NDUFA8, NDUFAB1, NDUFAF4, NDUFB10, NDUFB8, NDUFC2, NDUFS2, NDUFS3, NDUFS7, NDUFV2, NECTIN3, NEDD1, NEIL2, NEK4, NEK7, NEK9, NELFB, NEMF, NENF, NET1, NEURL2, NF2,
NFATC3, NFKBIA, NFKBIL1, NFXL1, NFYA, NFYB, NFYC, NGLY1, NHEJ1, NHLRC1, NHLRC2, NHP2, NIBAN2, NIN, NINL, NIPA1, NIPA2, NIPAL2, NIPBL, NIPSNAP1, NISCH, NKAPD1, NKIRAS2, NLGN2, NLN,
NLRX1, NMD3, NME2, NME4, NMNAT1, NOA1, NOL11, NOL7, NOLC1, NOM1, NONO, NOP14, NOP2, NOP58, NOP9, NPEPL1, NPEPPS, NPLOC4, NPRL3, NPTN, NR0B2, NR1H3, NR2C2AP, NR2F6, NRBP1,
NRF1, NRIP1, NSD1, NSD2, NSD3, NSMAF, NSMCE3, NSMF, NSRP1, NT5C2, NT5C3A, NT5C3B, NTAN1, NTMT1, NTN3, NTPCR, NUB1, NUCKS1, NUCLEOLIN, NUDC, NUDCD2, NUDCD3, NUDT16L1, NUDT18, NUDT19,
NUDT2, NUDT3, NUDT4, NUDT8, NUMBL, NUP210, NUP214, NUP42, NUP50, NUP54, NUP58, NUP85, NUP98, NUTF2, NXF1, NXN, OAZ1, OBI1, OCIAD1, ODF2L, ODR4, OGDH, OGFOD3, OGFR, OLA1,
OMA1, OPA1, ORAI3, ORC3, ORC4, ORC6, OSBPL11, OSBPL1A, OSBPL2, OSER1, OSTC, OTUB1, OVCA2, OVOL2, OXA1L, OXSM, P2RX2, P2RY1, P3H3, P3H4, PABPN1, PACS2, PAFAH1B1, PAFAH1B2, PAICS,
PAIP1, PAK2, PAK4, PALB2, PAN3, PANK2, PANK3, PANK4, PAPOLA, PAQR9, PARD6G, PARN, PARP1, PARP16, PARP6, PARVB, PATJ, PCBD1, PCBD2, PCBP1, PCBP2, PCED1A, PCF11, PCGF3, PCMT1,
PCNP, PDAP1, PDCD10, PDCD2, PDCD5, PDCD7, PDCL3, PDE12, PDHB, PDHX, PDIA3, PDIA4, PDIA6, PDK1, PDLIM1, PDRG1, PDS5A, PDXDC1, PDXP, PEBP1, PEG10, PERP, PES1, PEX6, PEX7,
PFKL, PGAM5, PGAP4, PGAP6, PGM2, PGP, PGPEP1, PGS1, PHACTR2, PHB1, PHB2, PHC3, PHETA1, PHETA2, PHF14, PHF20, PHF20L1, PHOSPHO2, PHRF1, PHTF1, PI4K2A, PI4K2B, PI4KB, PIAS1, PICK1,
PIGL, PIGP, PIGU, PIGX, PIK3CB, PIKFYVE, PIM3, PINK1, PINX1, PIP4K2B, PIP4P1, PIP4P2, PITHD1, PITPNB, PIWIL2, PJA2, PKD1, PKD2, PKDREJ, PKLR, PKN1, PKN2, PKN3, PKP3, PLA2G15,
PLAA, PLAGL2, PLCG1, PLEKHB1, PLEKHM1, PLGRKT, PLK4, PLOD3, PLPP1, PLXNB1, PM20D2, PMAIP1, PMF1, PML, PMPCA, PMS1, PMVK, PNN, PNPLA2, PNPLA8, PNPT1, PNRC2, POGLUT1, POLDIP2, POLDIP3,
POLG, POLG2, POLI, POLN, POLR1D, POLR1G, POLR2C, POLR2M, POLR3E, POLR3H, POLRMT, POM121, POMT1, POMT2, POP7, PORCN, POU3F1, POU5F1, PPA2, PPAN, PPDPF, PPIA, PPIB, PPID, PPIF,
PPM1A, PPM1B, PPM1G, PPM1N, PPME1, PPP1CA, PPP1CB, PPP1R15B, PPP1R16A, PPP1R3F, PPP2CA, PPP2CB, PPP2R1A, PPP2R1B, PPP2R5A, PPP2R5D, PPP3CB, PPP3R1, PPP4R2, PPP4R3A, PPP4R3B, PPP5C, PPP6C, PPP6R2, PPT2,
PRCC, PRDM4, PRDM5, PRDX1, PRDX2, PRDX3, PRDX6, PRELID3A, PRELID3B, PRKAR1A, PRKAR2A, PRKAR2B, PRKCSH, PRMT1, PRMT2IP, PRMT6, PRNP, PROS1, PROSER1, PRP4K, PRPF19, PRPF4, PRPF40A, PRPF8, PRPH2,
PRR3, PRR7, PRRC2B, PRRC2C, PRSS41, PSAP, PSAT1, PSD4, PSIP1, PSKH1, PSMA1, PSMA2, PSMA3, PSMA6, PSMA7, PSMB2, PSMB7, PSMC3, PSMC4, PSMC6, PSMD1, PSMD11, PSMD12, PSMD14, PSMD2,
PSMD3, PSMD4, PSMD6, PSMD7, PSMD9, PSME3, PSME3IP1, PSTK, PTBP2, PTCD3, PTDSS1, PTDSS2, PTEN, PTER, PTGES3, PTK7, PTMS, PTOV1, PTP4A1, PTPA, PTPMT1, PTPN1, PTPN11, PTPN2, PTPN4,
PTPN9, PTTG1IP, PUM1, PUS10, PUS3, PUS7, PWP1, PXN, PYCR2, PYCR3, PYM1, QPRT, R3HDM1, R3HDM4, RAB11B, RAB11FIP5, RAB12, RAB14, RAB18, RAB1B, RAB22A, RAB24, RAB28, RAB2A, RAB31,
RAB34, RAB39B, RAB43, RAB4A, RAB5A, RAB5B, RAB5IF, RAB7A, RABAC1, RABEP1, RABGGTA, RABL6, RAC1, RAC2, RAD1, RAD18, RAD21, RAD23A, RAD23B, RAD50, RAD51, RAD51D, RAD54L2, RAD9A, RAE1,
RAI1, RALBP1, RALGAPA1, RALGDS, RALGPS1, RALGPS2, RALY, RANBP1, RANBP17, RANBP2, RANBP3, RAPGEF1, RAPGEF6, RARS1, RAVER1, RBAK, RBBP4, RBCK1, RBFOX2, RBKS, RBL1, RBL2, RBM17, RBM18, RBM22,
RBM3, RBM39, RBM41, RBM42, RBM43, RBM45, RBM6, RBM7, RBMX, RBMXL2, RBP7, RC3H1, RCBTB1, RCBTB2, RCC1, RCCD1, RCN1, RCN2, RDH13, RDH14, RDX, REEP3, REEP5, RELCH, RENBP,
REPIN1, RESF1, RETSAT, REV1, REX1BD, REXO1, REXO4, RFESD, RFK, RFT1, RFX7, RFXAP, RGMB, RGS20, RHBDD2, RHBDD3, RHBDF1, RHEB, RHOB, RHOBTB3, RHOT1, RHOT2, RICTOR, RIF1, RIMKLB,
RIOX1, RLIM, RMC1, RMDN2, RMI1, RMI2, RMP64, RNASEH2C, RNF10, RNF103, RNF11, RNF113A, RNF114, RNF115, RNF138, RNF14, RNF141, RNF146, RNF149, RNF168, RNF17, RNF170, RNF19A, RNF215, RNF4,
RNF41, RNF44, RNF8, RNFT1, RNPEP, RNPS1, ROBO4, ROMO1, ROR2, RP2, RP9, RPA2, RPAP3, RPE, RPGR, RPIA, RPL10A, RPL11, RPL12, RPL13, RPL14, RPL15, RPL18, RPL18A, RPL22,
RPL22L1, RPL23, RPL23A, RPL24, RPL26, RPL27, RPL27A, RPL28, RPL29, RPL3, RPL30, RPL32, RPL36, RPL37, RPL6, RPL7, RPL8, RPLP0, RPLP1, RPLP2, RPN1, RPN2, RPP25, RPRD2, RPRM,
RPS11, RPS12, RPS14, RPS15A, RPS16, RPS18, RPS19, RPS2, RPS20, RPS21, RPS23, RPS27, RPS27A, RPS27L, RPS29, RPS3, RPS5, RPS6, RPS6KA2, RPS6KB1, RPS7, RPSA, RPUSD1, RPUSD2, RRAGB,
RRAS2, RRM2B, RRN3, RRP1B, RRP7A, RRP8, RSBN1, RSL1D1, RSRC1, RTCA, RTCB, RTL6, RTL8C, RTL9, RUFY1, RUFY2, RUNDC3B, RUVBL1, RUVBL2, RWDD1, RXRA, RXYLT1, RYK, S100A10, S100A16,
S100A4, SAC3D1, SACK1G, SACM1L, SAMD10, SAMHD1, SAP30L, SAPCD1, SAPCD2, SARNP, SART3, SBDS, SC5D, SCAF11, SCAF4, SCAMP1, SCAMP2, SCAMP5, SCAND1, SCAPER, SCCPDH, SCHIP1, SCMH1, SCOC, SCRIB,
SCRN3, SCYL1, SCYL3, SDAD1, SDHA, SDHAF1, SDHB, SDHD, SDR39U1, SEC11A, SEC13, SEC14L4, SEC16A, SEC24A, SEC24B, SEC61A2, SEC62, SEC63, SECISBP2L, SEH1L, SEL1L, SELENOO, SELENOT, SEM1, SEMA3F,
SEMA4D, SEMA5B, SENP1, SENP2, SENP5, SENP6, SEPHS1, SEPHS2, SERBP1, SERF2, SERINC3, SERP1, SERPINB6, SERPINH1, SESTD1, SET, SETD5, SETD6, SETX, SF1, SF3A1, SF3A2, SF3A3, SF3B1, SF3B2,
SF3B3, SF3B4, SFI1, SFPQ, SFRP4, SFRP5, SFSWAP, SFXN2, SGF29, SGPP1, SH3GL1, SH3GL2, SH3GLB2, SHCBP1L, SHE, SHOC2, SHPRH, SIAH1, SIAH2, SIDT2, SIGIRR, SIGMAR1, SIK2, SIL1, SIN3B,
SIPA1L1, SIRT1, SIRT2, SKA2, SKIC8, SKP1, SKP2, SLAIN1, SLC11A2, SLC12A2, SLC15A4, SLC16A11, SLC16A3, SLC18A1, SLC19A1, SLC23A2, SLC25A10, SLC25A11, SLC25A15, SLC25A21, SLC25A25, SLC25A28, SLC25A3, SLC25A30, SLC25A32,
SLC25A33, SLC25A36, SLC25A39, SLC25A4, SLC25A42, SLC25A46, SLC25A5, SLC26A2, SLC27A2, SLC27A3, SLC27A4, SLC29A3, SLC30A1, SLC30A10, SLC30A5, SLC30A9, SLC35A1, SLC35B2, SLC35B4, SLC35C1, SLC35E2B, SLC35G6, SLC39A4, SLC39A7, SLC3A2,
SLC47A1, SLC48A1, SLC49A4, SLC4A7, SLC71A1, SLC71A2, SLC75A1, SLC9A8, SLF2, SLTM, SMAD1, SMAD4, SMAD5, SMARCB1, SMARCC2, SMARCD3, SMARCE1, SMC1B, SMC5, SMC6, SMG1, SMG5, SMG6, SMG9, SMIM19,
SMIM7, SMNDC1, SMO, SMOX, SMPD1, SMPD4, SMU1, SMYD2, SMYD5, SNAI3, SNAPC2, SNAPIN, SNRNP70, SNRPA, SNRPA1, SNRPB, SNRPD1, SNRPE, SNX1, SNX13, SNX14, SNX17, SNX18, SNX2, SNX24,
SNX27, SNX3, SNX4, SOCS3, SOCS6, SOD1, SOD2, SOHLH2, SON, SOS1, SOX18, SOX30, SP2, SPACA1, SPAG4, SPAG7, SPART, SPAST, SPATA1, SPATA2, SPATA22, SPATA6, SPATS2L, SPEG, SPG7,
SPIN4, SPINT2, SPO11, SPOUT1, SPPL2A, SPRY1, SPRYD3, SPRYD7, SPTAN1, SPTBN1, SPTBN4, SPTSSA, SQSTM1, SRC, SRD5A3, SREBF1, SRF, SRP19, SRP68, SRP9, SRPK1, SRPRB, SRRM1, SRRM2, SRSF1,
SRSF10, SRSF11, SRSF2, SRSF3, SRSF6, SRSF7, SRXN1, SS18, SSB, SSNA1, SSPN, SSR1, SSR3, SSU72, ST13, ST14, ST3GAL4, ST3GAL5, ST6GALNAC2, ST6GALNAC6, ST7L, STAM2, STARD3NL, STARD7, STAT3,
STC2, STEAP2, STIL, STIP1, STK16, STK25, STK26, STK3, STK31, STK38L, STMN3, STRADA, STRADB, STRN4, STUB1, STX12, STX17, STX18, STX3, STXBP3, STXBP4, SUB1, SUCLA2, SUCLG2, SUFU,
SUGP2, SULF2, SUMF1, SUMO3, SUN1, SUPT16H, SUPT5H, SUPT6H, SUPV3L1, SURF4, SUSD6, SUV39H2, SWAP70, SWI5, SYCE2, SYCP1, SYCP3, SYF2, SYN2, SYNDIG1L, SYNGR1, SYNGR2, SYPL1, SYT14, SYT9,
SZRD1, TACC1, TACC3, TADA2A, TAF12, TAF15, TAF1D, TAF5, TAF8, TAGLN3, TAL1, TAMALIN, TANGO6, TAOK1, TARBP2, TARDBP, TARS3, TAX1BP1, TBC1D10A, TBC1D12, TBC1D14, TBC1D20, TBC1D5, TBC1D9, TBC1D9B,
TBCA, TBCEL, TBK1, TBL1XR1, TBX3, TCAIM, TCEA1, TCEAL8, TCEANC2, TCERG1, TCF12, TCF15, TCL1A, TCP1, TCP11L1, TCTA, TCTN1, TDP2, TDRD3, TEAD1, TEAD2, TEAD3, TEAD4, TECR, TEDC1,
TEF, TEFM, TENT2, TENT5B, TERB1, TERF1, TERF2, TESMIN, TEX10, TEX12, TEX261, TEX264, TFAM, TFCP2L1, TFG, TFRC, THAP1, THAP11, THAP12, THAP3, THAP4, THAP7, THEM6, THNSL1, THNSL2,
THOC3, THOC7, THRAP3, THTPA, THUMPD1, TIA1, TICRR, TIGD2, TIGD5, TIMCC, TIMM13, TIMM44, TIMM9, TIPIN, TIPRL, TJAP1, TJP1, TK1, TKT, TLCD3A, TLE5, TLK1, TLN1, TLNRD1, TM2D1,
TM2D2, TM7SF3, TM9SF2, TM9SF4, TMA16, TMBIM1, TMC4, TMC6, TMCO4, TMED1, TMED10, TMED2, TMED3, TMED5, TMED8, TMEM106C, TMEM115, TMEM117, TMEM121, TMEM127, TMEM134, TMEM135, TMEM147, TMEM14A, TMEM165,
TMEM168, TMEM17, TMEM183A, TMEM184B, TMEM185B, TMEM201, TMEM231, TMEM238, TMEM245, TMEM253, TMEM33, TMEM38B, TMEM41A, TMEM45A, TMEM50B, TMEM60, TMEM64, TMEM70, TMEM80, TMEM87B, TMEM9, TMEM94, TMF1, TMOD3, TMPRSS12,
TMX4, TNFSF12-TNFSF13, TNIP2, TNKS, TNPO2, TNRC6A, TNRC6B, TNS2, TNS3, TOB1, TOB2, TOE1, TOM1, TOMM20, TOMM6, TOP2A, TOP2B, TOPBP1, TOPORS, TOR1A, TOR1AIP1, TOR1AIP2, TOR2A, TOR3A, TP53BP2,
TP53I13, TPD52L2, TPI1, TPM4, TPP2, TPR, TPRA1, TPRKB, TPST2, TPT1, TRA2A, TRA2B, TRAF7, TRAFD1, TRAM1, TRAM1L1, TRAP1, TRAPPC13, TRAPPC3, TRAPPC4, TRAPPC6A, TRAPPC6B, TRAPPC9, TRDMT1, TREX1,
TRIM25, TRIM26, TRIM27, TRIM28, TRIM33, TRIM35, TRIM39, TRIM41, TRIM44, TRIM52, TRIM65, TRIM7, TRIM72, TRIM8, TRIP13, TRIR, TRIT1, TRMT1, TRMT10C, TRMT11, TRMT1L, TRMT5, TRMU, TRNAU1AP, TRNP1,
TRNT1, TRPC1, TRPC4AP, TSACC, TSC2, TSC22D4, TSEN15, TSEN54, TSG101, TSKU, TSLIG3B, TSLIG3C, TSPAN13, TSPAN15, TSPAN17, TSPAN3, TSPAN32, TSPYL1, TSR2, TSR3, TSSK6, TST, TTC14, TTC21B, TTC32,
TTC33, TTC8, TTC9C, TTF2, TTLL12, TTLL9, TTPA, TTPAL, TTYH2, TTYH3, TUBB, TUBB6, TUBGCP5, TULP2, TUT7, TVP23B, TWSG1, TXN, TXN2, TXNDC11, TXNDC15, TXNDC5, TXNL1, TXNL4A, TXNRD1,
TYRO3, U2AF1, U2SURP, UAP1, UBA3, UBA52, UBAC1, UBAP2, UBAP2L, UBB, UBE2A, UBE2B, UBE2D1, UBE2D3, UBE2G1, UBE2I, UBE2J1, UBE2L3, UBE2M, UBE2N, UBE2O, UBE2S, UBE2Z, UBE3A, UBE3C,
UBE3D, UBFD1, UBIAD1, UBL3, UBN2, UBR2, UBR3, UBXN1, UBXN11, UBXN2A, UBXN4, UCKL1, UGDH, UHMK1, UIMC1, ULK1, UNC119, UNC50, UNK, UPF1, UPRT, UQCR10, UQCRC1, UQCRC2, UQCRFS1,
UQCRQ, URGCP, URI1, UROS, USB1, USE1, USF2, USO1, USP10, USP13, USP14, USP19, USP22, USP28, USP3, USP4, USP40, USP45, USP46, USP47, USP48, USP5, USP53, USP7, USP8,
USP9X, UTP11, UTP14C, UTP18, UTP3, UVSSA, UXS1, VAMP3, VAMP8, VANGL1, VANGL2, VAPA, VARS1, VASH2, VAV1, VBP1, VCP, VCPKMT, VDAC1, VILL, VMAC, VPS11, VPS26A, VPS35, VPS36,
VPS37A, VPS37B, VPS37C, VPS4A, VPS4B, VPS51, VPS54, VRK1, VRK2, VSIG2, VSTM4, WASF3, WASHC3, WASHC4, WASHC5, WASL, WBP11, WBP4, WDFY1, WDFY3, WDR3, WDR36, WDR37, WDR41, WDR5,
WDR75, WDR93, WDSUB1, WEE1, WHAMM, WRN, WRNIP1, WTAP, WTIP, WWP1, XK, XPA, XPO5, XPO7, XPOT, XRCC1, XRCC6, XRN1, XRN2, XXYLT1, YAF2, YARS2, YBEY, YBX3, YDJC,
YIPF4, YOD1, YRDC, YTHDC1, YTHDF1, YTHDF3, YWHAB, ZBED4, ZBTB1, ZBTB2, ZBTB21, ZBTB24, ZBTB26, ZBTB39, ZBTB40, ZBTB41, ZBTB43, ZBTB44, ZBTB7A, ZC2HC1A, ZC3H11A, ZC3H14, ZC3H18, ZC3HAV1, ZCCHC3,
ZCCHC7, ZCCHC9, ZCRB1, ZCWPW1, ZDHHC13, ZDHHC16, ZDHHC17, ZDHHC20, ZDHHC3, ZDHHC4, ZDHHC5, ZFAND2A, ZFAND4, ZFAND5, ZFAND6, ZFHX3, ZFP1, ZFP2, ZFP28, ZFP3, ZFP62, ZFP64, ZFX, ZFYVE16, ZFYVE19,
ZGPAT, ZHX1, ZIC5, ZKSCAN1, ZKSCAN2, ZKSCAN3, ZKSCAN8, ZMAT3, ZMYM1, ZMYND11, ZMYND12, ZMYND19, ZNF106, ZNF112, ZNF12, ZNF143, ZNF184, ZNF205, ZNF208, ZNF219, ZNF22, ZNF23, ZNF239, ZNF24, ZNF263,
ZNF275, ZNF280B, ZNF282, ZNF3, ZNF316, ZNF319, ZNF32, ZNF326, ZNF334, ZNF335, ZNF341, ZNF346, ZNF35, ZNF354C, ZNF358, ZNF367, ZNF398, ZNF410, ZNF423, ZNF436, ZNF438, ZNF444, ZNF48, ZNF513, ZNF518B,
ZNF519, ZNF546, ZNF551, ZNF560, ZNF566, ZNF574, ZNF623, ZNF638, ZNF639, ZNF653, ZNF664, ZNF668, ZNF687, ZNF688, ZNF689, ZNF692, ZNF704, ZNF706, ZNF76, ZNF770, ZNF771, ZNF780A, ZNF799, ZNFX1, ZNHIT1,
ZNHIT2, ZNHIT6, ZNRF2, ZNRF3, ZPBP, ZRANB2, ZRSR2P1, ZSCAN10, ZSCAN22, ZSWIM3, ZSWIM4, ZSWIM8, ZUP1, ZWILCH, ZXDC, ZYG11B, ZZZ3
